FSBP (Homo sapiens): relations recorded in MSigDB transcription factor motif sets

FSBP has its expression controlled by BPTF; DDIT3; ESR1; FOXO3; FOXO4; GATA1; GATA4; LEF1; NKX2-1; POU2F1; RORA; SRY; STAT1; STAT2.